mismatched DNA binding
Rattus norvegicus, Gene Ontology annotations

Binding to a double-stranded DNA region containing one or more mismatches.

Identifier: GO:0030983
Synonyms: mispair binding; mispaired DNA binding
Parent terms: is a double-stranded DNA binding
Child terms with annotated genes: DNA insertion or deletion binding (5); guanine/thymine mispair binding (3); adenine/guanine mispair binding (1)
Aspect: molecular function
Evidence codes: IBA biological aspect of ancestor; IEA electronic annotation; ISO sequence orthology

Genes annotated directly (5):
- Aptx (aprataxin): enables, IBA
- Msh6 (mutS homolog 6): contributes to, IEA; ISO | enables, IEA; ISO
- Msh2 (mutS homolog 2): contributes to, ISO | enables, IEA; ISO
- Msh3 (mutS homolog 3): contributes to, ISO | enables, IEA
- Tdg (thymine-DNA glycosylase): enables, ISO

Genes annotated directly: enables, IEA (6):
Msh4, Msh5, Mlh3, Mlh1, Pms2, Pms1

Further genes annotated to more specific terms (2):
- Mutyh (mutY DNA glycosylase)
- Pcna (proliferating cell nuclear antigen)
